# cation binding

Organism: Homo sapiens
Source: Gene Ontology annotations
Aspect: molecular function
Further genes annotated only to more specific terms: 2256
Evidence codes: IEA electronic annotation; IMP mutant phenotype

Binding to a cation, a charged atom or group of atoms with a net positive charge.

Genes annotated directly (1):
- PARN (poly(A)-specific ribonuclease): enables, IMP PMID:15358788

Genes annotated directly: enables, IEA (17):
- PPM1D (protein phosphatase, Mg2+/Mn2+ dependent 1D)
- PPM1G (protein phosphatase, Mg2+/Mn2+ dependent 1G)
- ILKAP (ILK associated serine/threonine phosphatase)
- PPM1B (protein phosphatase, Mg2+/Mn2+ dependent 1B)
- AMY1B (amylase alpha 1B)
- PDP2 (pyruvate dehydrogenase phosphatase catalytic subunit 2)
- GBE1 (1,4-alpha-glucan branching enzyme 1)
- PPM1E (protein phosphatase, Mg2+/Mn2+ dependent 1E)
- PPM1L (protein phosphatase, Mg2+/Mn2+ dependent 1L)
- AMY1A (amylase alpha 1A)
- PPM1K (protein phosphatase, Mg2+/Mn2+ dependent 1K)
- PDP1 (pyruvate dehydrogenase phosphatase catalytic subunit 1)
- AMY1C (amylase alpha 1C)
- PPM1F (protein phosphatase, Mg2+/Mn2+ dependent 1F)
- AMY2A (amylase alpha 2A)
- AMY2B (amylase alpha 2B)
- PPM1A (protein phosphatase, Mg2+/Mn2+ dependent 1A)

Identifier: GO:0043169
Parent terms: is a ion binding
Child terms with annotated genes: AMP binding (11); glycine binding (10); spermidine binding (2); cocaine binding (2); thiamine binding (1); thiamine pyrophosphate binding (8); phosphatidylcholine binding (31); choline binding (5); arginine binding (8); dopamine binding (6); acetylcholine binding (9); metal ion binding (2151); serotonin binding (10); epinephrine binding (6); norepinephrine binding (4); pyridoxal binding (1); L-leucine binding (7); serine binding (4); L-tyrosine binding (2); S-adenosyl-L-methionine binding (21)
